GO term: membrane destabilizing activity
Species: Mus musculus
Database: Gene Ontology annotations
Description: Binding to a membrane and increasing its permeability. This may lead to cell membrane lysis and cell content release.
Identifier: GO:0140912
Parent terms: is a molecular_function
Aspect: molecular function
Evidence codes: IBA biological aspect of ancestor; IDA direct assay; IEA electronic annotation; ISO sequence orthology; ISS sequence or structural similarity

Genes annotated directly (7):
- Mroh1 (maestro heat-like repeat family member 1): enables, ISS; IEA; ISO
- Ninj1 (ninjurin 1): enables, IDA PMID:33472215; IDA PMID:36468682; IDA PMID:37196676; IDA PMID:37198476; 4 more
- Defb36 (defensin beta 36): enables, IBA
- Ltf (lactotransferrin): enables, IEA
- Defb21 (defensin beta 21): enables, ISO
- Gm17416 (predicted gene, 17416): enables, IBA
- Defb30 (defensin beta 30): enables, IBA
